Organism: Homo sapiens
Source: KEA3, The Kinase Library library
Content: substrates predicted from peptide-array kinase motifs

Predicted substrates (802):
RGPD4, PLEKHO2, JCAD, PPP1R12A, CRK, KANK1, HSF1, RRP12, RRP1B, DENND1A, ARPC5, SRSF1, FOXO3, MTCL1, MKNK1, NOP58, GPSM2, SPAST, ITPRID2, CTNND1, GCM1, MAP3K20, C2CD2, BSN, ELK3,
CDK9, ABL1, TIAM2, CUL4A, RECQL4, FGD6, PLCH2, RELCH, AFDN, DRD3, UBR1, PRRT3, KRIT1, NFRKB, ATOSB, RPRD1A, TMEM214, PPM1H, KCNK2, TUBB1, IKZF1, PRKD2, USP13, NEB, VGLL4,
PPIP5K2, KIAA1217, RAPGEF2, MYBPC1, GPR174, ARHGEF26, DLG5, KMT2A, EIF4G2, VIPR2, SPAG9, SIPA1, MRPL17, MAP2, SSH2, METTL3, FOS, TMEM9B, ARHGAP15, HRH1, ABLIM1, USP40, LURAP1, TRIP12, CELSR3,
RHBDF2, TP53I11, INTS3, RARA, SAP30, CNST, HNRNPU, PPIP5K1, CBLB, ADD1, KIAA1614, OTOP3, PRAM1, NCAPH2, EIF3M, REM2, ZNF609, HIVEP1, TAF15, TMCC3, PCDH12, NGFR, SOX9, ANK3, IQGAP3,
CIAPIN1, FRYL, ACIN1, PDE11A, MAP3K3, DDX20, CRTC3, RAF1, ARFGEF1, MAP1B, PIK3R5, GOPC, DENND5B, ZNF692, PDE7B, SACS, VIPAS39, TAB2, SAXO6, SLC9A3, NECTIN4, MAP7, AKAP12, FLNB, TRPV1,
KCNK9, RANBP2, ARFGAP2, CARD11, PPP1R12B, ARHGAP22, BDP1, MAPT, SLC24A2, SASH1, MGRN1, EIF4G3, TASOR2, MTMR4, PRDM2, KCNK18, PANK4, SOX6, GALNT2, REEP1, DEPDC5, RGPD2, MMP1, BEND3, OSBPL6,
MACC1, KCNQ2, PPP1R3D, RGPD8, KBTBD11, CCDC18, SHROOM4, TBC1D10C, PHLPP2, GEMIN2, FRMD4B, HTT, PLCH1, HIVEP3, MYLK2, MYO9A, PKD2, LMO7, SCEL, MAPKBP1, JPH2, SPECC1, PTH, ZNRF2, RAB11FIP2,
ZMYM4, KIF27, NSUN5, DENND4A, LRRFIP2, ATP1B4, ALKBH5, R3HDM1, STX5, NHS, ARHGAP30, HPS5, EIF4ENIF1, ZFP91, MTUS1, PRRC2A, RAP1A, ARHGEF17, NEK3, RERE, PRR14, CBY1, FAM91A1, NADK, MCRS1,
SHROOM3, JMJD1C, MAP4, KANSL1L, USP42, CRTC2, NAV3, HUWE1, PTPN7, PFDN4, IRF2BPL, ARHGAP23, KCNJ3, NCK1, APBA2, DGKZ, PRR14L, STK11, NOP2, PHKA1, DTX2, FAM120C, GAS2L1, ENDOG, LEMD2,
RBSN, SPEG, TMEM100, E2F7, ARHGAP19, PRKD1, PLA2G4C, STARD8, AHDC1, KCNQ5, INVS, DNAJC21, GFPT1, SRGAP1, IRS2, ARHGAP6, NPR1, YJU2B, PIK3R4, MAP3K2, SREBF1, EIF4G1, NGDN, KIF13A, RGS3,
DMD, CHAF1A, PABIR2, ISCU, PRPF8, CCNY, LIMD1, PHKA2, PLPP7, MRTFA, ZNF337, SIPA1L3, YLPM1, CDC42EP4, MEX3C, OSBPL10, SH3D19, NCOA6, CUEDC1, TNS3, MTMR3, TASOR, FAM135A, LYL1, RNF157,
SPTAN1, TOP2A, NAA35, EXPH5, DOT1L, BRCA2, IP6K1, DTL, FRMD8, FANCD2, CASP9, PFKFB3, KCNH2, BCOR, TMEM209, MLLT10, SHANK1, MBOAT7, SENP7, NAV2, OSBPL7, RBM17, ZFP36L2, RPTOR, WASHC2C,
PRKD3, FHIP1B, SENP2, CX3CR1, CLVS2, LRFN1, RRAD, CAMSAP1, AKAP5, DNAJC7, ZFYVE26, CCR7, ANKRD27, RREB1, TCEA1, TJP2, RHPN2, PDLIM5, SIRT7, RPL13, ZC3HAV1, PLK1, SLC8B1, HERC4, EEPD1,
ARAP2, XIRP1, NSFL1C, ANKS1A, APBA1, ERBB2, MARCHF7, SCN11A, ARHGAP9, NF1, KLC3, PROB1, CEP170B, MTCL2, TLK1, MYO5B, EIF4B, FBXO42, AKT2, SLC18B1, POM121, CDKN1A, ZNF84, IQGAP2, ALYREF,
APBB2, BMAL1, CRTC1, PPP1R8, FRAT1, RIPOR3, SYNE2, MLIP, PIM3, FAM171B, PFKFB2, BAIAP2L2, GLI2, AMOT, DAZL, COG3, RNFT2, SF1, SRSF6, RIMS3, RGPD3, PELI1, CDK5R1, UQCRC1, ERBIN,
EFS, ZRANB1, EPPK1, PSD3, PPFIBP1, ZNF275, LYSMD1, KLC4, SGO2, KLC2, SUCO, HECTD4, TFAP2A, SCLT1, CDC42EP3, CDK18, PDE3B, HDAC7, ZC3H13, SMCR8, SRGAP2, PITPNM1, KIDINS220, BICC1, WDR44,
GEM, CENPI, REEP2, ARHGAP11A, NCF1, BRWD1, SYN1, TRAK2, KIF7, VPS50, DAAM2, RHBDD1, ARHGAP21, KCTD20, FAM199X, LRP4, RHOB, CARMIL2, LHX3, KIAA1210, PRPF38B, PPP1R12C, TRPS1, RBM28, CEP131,
CAMSAP2, LAYN, ADAM9, STAR, REEP3, OSBPL11, PLEC, HDAC5, PARP1, DACT3, MELK, ADCY6, ZDHHC5, NIN, MYOM2, CCDC88A, SPHK2, TPI1, TPCN1, UBE2O, MATR3, SRRM2, DENND3, MICALL1, GRIN1,
PIK3R1, LARP1, KCNQ3, GNL3L, RPL3, CAPN2, JPH3, ANXA1, RAB18, PKLR, TRIP10, SCN8A, ZNF687, ATAD2, CEP85L, CAPN1, NUP98, R3HCC1, TDP1, AURKB, MAP1A, ACACB, RTN4, MCU, CFTR,
NOSIP, PITPNM2, ADAM22, PSD4, RGPD1, DLGAP4, RAPGEF1, ARHGAP27, ZNF318, DEF6, OBSCN, EEIG1, DAPK1, RARG, PROX1, CDK13, PLEKHH2, BOD1L1, RGS10, SKIC2, NOL10, DMWD, MAP1S, NAV1, MINDY4,
CXXC1, TC2N, TRIM17, CHMP1A, JAKMIP2, FADD, ARHGEF2, BRCC3, STAC2, CDR2, MMP14, RAB11FIP1, LNX1, RAB29, DOK3, PTPN22, DAPK2, ATP5F1C, FHOD3, RALGAPA1, UTP14A, ESR1, THEMIS2, ARID5B, ATP5IF1,
TRAPPC10, EPS8L1, HDAC4, BBX, WDCP, ZNF394, HDAC9, FRMD4A, EDC3, MINK1, TMEM40, APC2, SSH3, DLC1, PRXL2B, SLC9A5, MACF1, SPIRE2, MTMR12, USP36, PTPN5, AJM1, CERT1, EDC4, SNTB2,
CEP170, COBLL1, DCAF10, SH2D3C, LSR, CABLES2, NCOA7, SHANK3, SHANK2, HECW2, EXOC1, PNPLA2, MTFR1L, STIM2, RALGAPA2, CIC, TMEM201, PLEKHA5, HEXD, PIP5K1B, USP31, SNURF, PIP5K1A, FYTTD1, RIMS1,
MAST4, MAST2, PRKAA1, FRMPD3, KIF1C, RGL2, WNK1, BAHD1, REEP4, CCDC88B, AKAP11, FOXO4, SOX5, LIMCH1, RIF1, CDK17, GPR15, USP8, RGPD6, MAST3, BSDC1, GYS1, CYS1, RIMS2, CYP17A1,
NSMCE4A, DSP, MCOLN2, CAVIN2, ARHGEF7, FHOD1, PELP1, HDGFL2, RGPD5, MAP7D1, RIPK2, CAVIN1, KCNA5, METTL22, KIF23, TBC1D22B, PRM2, RFFL, FAM219A, RPAP3, ATF4, CREB1, RAP1B, P2RY2, INPP5E,
PKP3, PABIR1, NEXN, PDE4B, KMT2D, KAZN, GIT1, PDE4D, DTX1, EDNRA, IQCE, TMCC2, KIF13B, SELENON, FLNA, TAOK2, DDX28, CD22, DBNL, UVSSA, FUNDC2, ARHGEF19, PML, PBRM1, NIPBL,
TMEM200A, CDK12, SYNJ1, DMXL1, MTMR10, NEDD4, PDE3A, PCTP, PAK6, UBR5, ITSN2, CGN, GABRB3, GATA6, LRRC47, ATP2A2, TP53BP2, PREP, RASGRP2, FOXO1, FGD1, PANK2, NRDC, CHERP, PLXNB1,
TBC1D14, APC, IRS1, RANBP1, SMTN, TOR4A, STXBP5, RASIP1, FNDC3B, DOCK7, EP300, PUM1, COIL, MB21D2, KCNK10, SYT17, CTDSPL2, ATF1, GPR137C, POM121C, ALPK2, PAPOLG, STX12, EPB41L4A, GLI1,
RPS28, CUX1, KCNN3, SMC5, CRYBG1, MISP, LONRF1, PHC2, PHLDB2, TNS1, PTPN3, SRCAP, KCNB2, NEK1, SSH1, PYGO2, TIAM1, HNRNPM, ULK1, PIKFYVE, SHC1, SPECC1L, ZDHHC8, BCAS3, RIPK4,
MAPKAP1, HECW1, PRR5L, MLPH, TP53RK, NEK6, BLVRA, BTK, PDZD2, CEP57, UBAP1, IRF2BP2, CLIP1, TERF2IP, JAKMIP1, ITPKB, RNF19A, BRD1, UBA1, PLIN5, MAP3K7, RBM5, DELE1, WWC1, APOBEC3G,
PTPDC1, SARM1, PDE7A, KATNIP, NET1, RC3H2, TMCC1, STXBP5L, SENP6, ARHGAP20, PHLDB1, PLEKHA6, CCDC86, ENTREP1, PGM1, TMC5, PLEKHM3, RPL18A, BLTP3B, NFATC1, EML3, RSBN1, NRIP1, TAOK1, SPG11,
SP140, ANAPC1, AMOTL1, NCAPD3, SPAG5, NOP56, CPSF4, TBC1D1, SLC4A1, ESR2, PPP1R13L, RBM14, MYO18A, HECTD1, SORBS2, KIF1A, PCNT, PTPN11, RABEP1, RBM12B, ARAP3, FAM53B, EPN2, FCMR, RPH3A,
TTN, GGA2

Kinase: SIK
